# PMC7479515-mmc8.xlsx-ST-RELA-variable-Unnamed 1 RELA

Organism: Homo sapiens
Source: Enrichr library Rummagene transcription factors
Set type: gene sets mined from supplementary tables of open-access papers
Resource: https://rummagene.com/

Genes (15):
- ABCB1 (ATP binding cassette subfamily B member 1)
- ACHE (acetylcholinesterase (Yt blood group))
- ADAM15 (ADAM metallopeptidase domain 15)
- ASIC1 (acid sensing ion channel subunit 1)
- BACE2 (beta-secretase 2)
- CASR (calcium sensing receptor)
- CD74 (CD74 molecule)
- CYP2W1 (cytochrome P450 family 2 subfamily W member 1)
- EPHA2 (EPH receptor A2)
- HFE (homeostatic iron regulator)
- L1CAM (L1 cell adhesion molecule)
- MXRA8 (matrix remodeling associated 8)
- TNFRSF18 (TNF receptor superfamily member 18)
- VASN (vasorin)
- VCAM1 (vascular cell adhesion molecule 1)

Study: PMC7479515
